Organism: Rattus norvegicus
Source: Gene Ontology annotations
Aspect: biological process
Evidence codes: IEA electronic annotation; ISO sequence orthology; ISS sequence or structural similarity

Genes annotated directly (3):
- Cep120 (centrosomal protein 120): involved in, IEA; ISO
- Cep295 (centrosomal protein 295): involved in, ISS; ISO
- Poc1b (POC1 centriolar protein B): involved in, ISS; ISO

Genes annotated directly: involved in, ISO (4):
Cpap, Ccdc15, Ppp1r35, Vps4b

GO term: positive regulation of centriole elongation
Any process that activates or increases the frequency, rate or extent of centriole elongation.
Identifier: GO:1903724
Synonyms: up regulation of centriole elongation; up-regulation of centriole elongation; upregulation of centriole elongation
Parent terms: is a positive regulation of centriole replication; is a regulation of centriole elongation
Regulates: positively regulates centriole elongation
